Organism: Rattus norvegicus
Source: Gene Ontology annotations
Aspect: molecular function
Evidence codes: IBA biological aspect of ancestor; IEA electronic annotation; ISO sequence orthology; ISS sequence or structural similarity

Genes annotated directly (6):
- Cat (catalase): enables, IEA; ISO
- Tp53inp1 (tumor protein p53 inducible nuclear protein 1): enables, ISS; ISO
- Prxl2a (peroxiredoxin like 2A): enables, IBA; ISO
- Prdx2 (peroxiredoxin 2): enables, IEA; ISO
- Apoa4 (apolipoprotein A4): enables, IEA; ISO
- Ubiad1 (UbiA prenyltransferase domain containing 1): enables, ISS; IEA; ISO

Genes annotated directly: enables, ISO (6):
Ambp, Apoe, Apom, Fabp1, Prdx5, Selenos

Genes annotated directly: enables, IEA (6):
Cygb, Prdx6, Prdx1l1, Prdx4, Prdx1, Prdx3

Further genes annotated to more specific terms (57):
Gpx1, Nqo1, Ptgs1, Mgst3l1, Gstt2, Gstp1, Gstk1, Mgst2, Mgst1, Txn1, Epx, Sod2, Gpx8, Duox2, Gstt1, Park7, Gstt3, Selenot, Alox5ap, Srxn1, Gstm2, Sod1, Gsta1, Gpx4, Gsta5,
Gpx7, Gsto1, Ltc4s, Gstm7, Sesn2, Cp, Gsto2, Sod3, Hba-a2, Hba-a1, Hbb-b1, Mb, Tpo, Ptges, Ptgs2, Txndc2, Txnrd1, Lpo, Nxn, Gpx6, Pxdn, Clic1, Clic2, Mgst3, Gpx5,
Gpx2, Mpo, Txnrd3, Gsta2, Gpx3, Txnrd2, Gsr

GO term: antioxidant activity
Inhibition of the reactions brought about by dioxygen (O2) or peroxides. Usually the antioxidant is effective because it can itself be more easily oxidized than the substance protected. The term is often applied to components that can trap free radicals, thereby breaking the chain reaction that normally leads to extensive biological damage.
Identifier: GO:0016209
Parent terms: is a molecular_function
Child terms with annotated genes: glutathione-disulfide reductase (NADPH) activity (1); peroxidase activity (51); superoxide dismutase activity (5); thioredoxin-disulfide reductase (NADPH) activity (7); sulfiredoxin activity (2); glutathione dehydrogenase (ascorbate) activity (3)
